# Human adenovirus 68 maturation protein IVA2 (gene: IVa2)

Organism: Homo sapiens
Source: Enrichr library Virus-Host PPI P-HIPSTer 2020
Set type: human proteins that interact, or are predicted to interact, with a virus or viral protein
Resource: http://phipster.org/

Genes (51):
- ABCA2 (ATP binding cassette subfamily A member 2)
- ABCA5 (ATP binding cassette subfamily A member 5)
- ABCA6 (ATP binding cassette subfamily A member 6)
- ABCA7 (ATP binding cassette subfamily A member 7)
- ABCA8 (ATP binding cassette subfamily A member 8)
- ABCA9 (ATP binding cassette subfamily A member 9)
- ABCB1 (ATP binding cassette subfamily B member 1)
- ABCB11 (ATP binding cassette subfamily B member 11)
- ABCB4 (ATP binding cassette subfamily B member 4)
- ABCC1 (ATP binding cassette subfamily C member 1 (ABCC1 blood group))
- ABCC10 (ATP binding cassette subfamily C member 10)
- ABCC11 (ATP binding cassette subfamily C member 11)
- ABCC12 (ATP binding cassette subfamily C member 12)
- ABCC2 (ATP binding cassette subfamily C member 2)
- ABCC3 (ATP binding cassette subfamily C member 3)
- ABCC5 (ATP binding cassette subfamily C member 5)
- ABCC6 (ATP binding cassette subfamily C member 6)
- ABCC8 (ATP binding cassette subfamily C member 8)
- ABCC9 (ATP binding cassette subfamily C member 9)
- ABCE1 (ATP binding cassette subfamily E member 1)
- ABCG8 (ATP binding cassette subfamily G member 8)
- AK9 (adenylate kinase 9)
- APP (amyloid beta precursor protein)
- ATM (ATM serine/threonine kinase)
- BRCA1 (BRCA1 DNA repair associated)
- CFTR (CF transmembrane conductance regulator)
- CSNK2A1 (casein kinase 2 alpha 1)
- CTNNB1 (catenin beta 1)
- EP300 (EP300 lysine acetyltransferase)
- ESR1 (estrogen receptor 1)
- EZR (ezrin)
- FN1 (fibronectin 1)
- GRB2 (growth factor receptor bound protein 2)
- MSN (moesin)
- PSMD4 (proteasome 26S subunit ubiquitin receptor, non-ATPase 4)
- RAD23B (RAD23 nucleotide excision repair protein B)
- SIRT1 (sirtuin 1)
- SRC (SRC proto-oncogene, non-receptor tyrosine kinase)
- STAT1 (signal transducer and activator of transcription 1)
- STAT3 (signal transducer and activator of transcription 3)
- SUMO2 (small ubiquitin like modifier 2)
- TAP1 (transporter 1, ATP binding cassette subfamily B member)
- TAP2 (transporter 2, ATP binding cassette subfamily B member)
- TARS1 (threonyl-tRNA synthetase 1)
- TERF1 (telomeric repeat binding factor 1)
- TERF2 (telomeric repeat binding factor 2)
- TK1 (thymidine kinase 1)
- UBC (ubiquitin C)
- UBD (ubiquitin like modifier D)
- VARS1 (valyl-tRNA synthetase 1)
- VCP (valosin containing protein)
